# REACTOME_CO_INHIBITION_BY_PD_1

Organism: Homo sapiens
Source: MSigDB 2026.2.Hs, Reactome pathways

Co-inhibition by PD-1

Members (224):
ADRM1, AGO1, AGO2, AGO3, AGO4, ASH2L, ATF3, B3GNT3, BRD4, BTRC, CCND1, CD247, CD274, CD3D, CD3E, CD3G, CD4, CDK4, COPS5, CREBBP, CSK, CSNK2A1, CSNK2A2, CSNK2B, CTNNB1,
CUL1, CUL3, DAD1, DDOST, DERL1, DERL2, DERL3, DPY30, EED, EP300, EPAS1, ERLEC1, ERLIN1, ERLIN2, EZH2, FOS, FOSB, GSK3B, H2AB1, H2AC14, H2AC18, H2AC19, H2AC20, H2AC4, H2AC6,
H2AC7, H2AC8, H2AJ, H2AX, H2AZ2, H2BC1, H2BC10, H2BC11, H2BC12, H2BC12L, H2BC13, H2BC14, H2BC15, H2BC17, H2BC21, H2BC26, H2BC3, H2BC4, H2BC5, H2BC6, H2BC7, H2BC8, H2BC9, H3-3A, H3-3B,
H3C1, H3C10, H3C11, H3C12, H3C13, H3C14, H3C15, H3C2, H3C3, H3C4, H3C6, H3C7, H3C8, H4C1, H4C11, H4C12, H4C13, H4C14, H4C15, H4C16, H4C2, H4C3, H4C4, H4C5, H4C6,
H4C8, H4C9, HIF1A, HLA-DPA1, HLA-DPB1, HLA-DQA1, HLA-DQA2, HLA-DQB1, HLA-DQB2, HLA-DRA, HLA-DRB1, HLA-DRB3, HLA-DRB4, HLA-DRB5, IRF1, JAK1, JUN, JUND, KMT2A, KMT2C, LCK, LEF1, MAGT1, MIB2, MIR200B,
MIR200C, MIR34B, MIR34C, MIRLET7A1, MOV10, MYC, MYCN, NEK2, NFE2L2, NFKB1, NFKB2, OS9, OST4, OSTC, PDCD1, PDCD1LG2, PRKAA1, PRKAA2, PRKAB1, PRKAB2, PRKAG1, PRKAG2, PRKAG3, PSMA1, PSMA2,
PSMA3, PSMA4, PSMA5, PSMA6, PSMA7, PSMB1, PSMB2, PSMB3, PSMB4, PSMB5, PSMB6, PSMB7, PSMC1, PSMC2, PSMC3, PSMC4, PSMC5, PSMC6, PSMD1, PSMD11, PSMD12, PSMD13, PSMD14, PSMD2, PSMD3,
PSMD6, PSMD7, PSMD8, PTPN11, PTPN6, RBBP4, RBBP5, RBBP7, RBX1, RELA, RNF185, RNF5, RPN1, RPN2, RPS27A, SEL1L, SEM1, SKP1, SPOP, STAT1, STAT3, STT3A, STT3B, SUZ12, TCF7,
TCF7L1, TCF7L2, TEAD1, TEAD2, TEAD3, TEAD4, TMEM258, TNRC6A, TNRC6B, TNRC6C, TRAV19, TRAV29DV5, TRAV8-4, TRBV12-3, TRBV7-9, TUSC3, UBA52, UBB, UBC, VCP, WDR5, WWTR1, YAP1, YWHAG

Exact source: R-HSA-389948
